Compound: (S)-crizotinib
Species: Homo sapiens
Database: Probes & Drugs

Targets (68):
- FLT3 (fms related receptor tyrosine kinase 3): biochemical pActivity 5.9
- CDK7 (cyclin dependent kinase 7): biochemical pActivity 6.2
- CDK5 (cyclin dependent kinase 5): biochemical pActivity 5.8
- TAOK1 (TAO kinase 1): biochemical pActivity 6.7
- ALK (ALK receptor tyrosine kinase): biochemical pActivity 7.67; cellular pActivity 6.1
- PRKD3 (protein kinase D3): biochemical pActivity 6.2
- CDK1 (cyclin dependent kinase 1): biochemical pActivity 5.3
- JAK3 (Janus kinase 3): biochemical pActivity 5.95
- PTK2B (protein tyrosine kinase 2 beta): biochemical pActivity 6.8
- ROS1 (ROS proto-oncogene 1, receptor tyrosine kinase): biochemical pActivity 8.8
- IGF1R (insulin like growth factor 1 receptor): biochemical pActivity 6.65
- JAK2 (Janus kinase 2): biochemical pActivity 6.55; cellular pActivity 7.04
- RET (ret proto-oncogene): biochemical pActivity 6.0
- MINK1 (misshapen like kinase 1): biochemical pActivity 5.9
- SLK (STE20 like kinase): biochemical pActivity 7.45
- PHKG2 (phosphorylase kinase catalytic subunit gamma 2): biochemical pActivity 5.5
- KDR (kinase insert domain receptor): biochemical pActivity 5.2
- MARK2 (microtubule affinity regulating kinase 2): biochemical pActivity 6.2
- LIMK1 (LIM domain kinase 1): biochemical pActivity 7.0
- MARK3 (microtubule affinity regulating kinase 3): biochemical pActivity 5.3
- MET (MET proto-oncogene, receptor tyrosine kinase): biochemical pActivity 7.9; cellular pActivity 7.22
- LTK (leukocyte receptor tyrosine kinase): biochemical pActivity 7.95
- FGFR3 (fibroblast growth factor receptor 3): biochemical pActivity 5.8
- SYK (spleen associated tyrosine kinase): biochemical pActivity 6.1
- TNK2 (tyrosine kinase non receptor 2): biochemical pActivity 6.4
- FLT1 (fms related receptor tyrosine kinase 1): biochemical pActivity 6.25
- STK3 (serine/threonine kinase 3): biochemical pActivity 5.8
- INSR (insulin receptor): biochemical pActivity 6.4
- DCLK1 (doublecortin like kinase 1): biochemical pActivity 5.8
- RPS6KB1 (ribosomal protein S6 kinase B1): biochemical pActivity 5.8
- AXL (AXL receptor tyrosine kinase): biochemical pActivity 8.15
- BLK (BLK proto-oncogene, Src family tyrosine kinase): biochemical pActivity 6.1
- NTRK2 (neurotrophic receptor tyrosine kinase 2): biochemical pActivity 6.0
- ITK (IL2 inducible T cell kinase): biochemical pActivity 6.6
- NEK4 (NIMA related kinase 4): biochemical pActivity 5.5
- SRC (SRC proto-oncogene, non-receptor tyrosine kinase): biochemical pActivity 6.5
- MAP4K5 (mitogen-activated protein kinase kinase kinase kinase 5): biochemical pActivity 7.35
- MST1R (macrophage stimulating 1 receptor): biochemical pActivity 6.0
- FES (FES proto-oncogene, tyrosine kinase): biochemical pActivity 7.3
- AURKB (aurora kinase B): biochemical pActivity 7.3
- ACVR1 (activin A receptor type 1): biochemical pActivity 6.35
- NTRK3 (neurotrophic receptor tyrosine kinase 3): biochemical pActivity 7.4
- NTRK1 (neurotrophic receptor tyrosine kinase 1): biochemical pActivity 6.1
- LCK (LCK proto-oncogene, Src family tyrosine kinase): biochemical pActivity 7.0
- FER (FER tyrosine kinase): biochemical pActivity 7.45
- IKBKE (inhibitor of nuclear factor kappa B kinase subunit epsilon): biochemical pActivity 6.3
- PTK2 (protein tyrosine kinase 2): biochemical pActivity 6.4
- IRAK4 (interleukin 1 receptor associated kinase 4): biochemical pActivity 5.7
- LYN (LYN proto-oncogene, Src family tyrosine kinase): biochemical pActivity 5.9
- MAP4K2 (mitogen-activated protein kinase kinase kinase kinase 2): biochemical pActivity 6.55
- LRRK2 (leucine rich repeat kinase 2): biochemical pActivity 5.7
- PKN2 (protein kinase N2): biochemical pActivity 5.65
- TYRO3 (TYRO3 protein tyrosine kinase): biochemical pActivity 6.6
- AURKA (aurora kinase A): biochemical pActivity 6.8
- CDK2 (cyclin dependent kinase 2): biochemical pActivity 5.2
- IRAK1 (interleukin 1 receptor associated kinase 1): biochemical pActivity 6.7
- FRK (fyn related Src family tyrosine kinase): biochemical pActivity 6.6
- PLK4 (polo like kinase 4): biochemical pActivity 6.85
- ABL1 (ABL proto-oncogene 1, non-receptor tyrosine kinase): biochemical pActivity 6.45
- PRKD2 (protein kinase D2): biochemical pActivity 5.8
- MAP3K20 (mitogen-activated protein kinase kinase kinase 20): biochemical pActivity 5.1
- PRKAA1 (protein kinase AMP-activated catalytic subunit alpha 1): biochemical pActivity 6.1
- FLT4 (fms related receptor tyrosine kinase 4): biochemical pActivity 5.65
- TSSK2 (testis specific serine kinase 2): biochemical pActivity 6.2
- TBK1 (TANK binding kinase 1): biochemical pActivity 5.7
- EPHA2 (EPH receptor A2): biochemical pActivity 6.75
- FGFR1 (fibroblast growth factor receptor 1): biochemical pActivity 5.5
- CSF1R (colony stimulating factor 1 receptor): biochemical pActivity 6.3
